Organism: Mus musculus
Source: miEAA, miRPathDB GO Biological process mature

microRNAs (8):
- mmu-miR-135a-5p
- mmu-miR-135b-5p
- mmu-miR-23a-3p
- mmu-miR-23b-3p
- mmu-miR-369-5p
- mmu-miR-511-5p
- mmu-miR-532-5p
- mmu-miR-582-5p

microRNA set: cellular response to cytokine stimulus
